# TINCR (TINCR ubiquitin domain containing)

Organism: Homo sapiens
Source: LncTarD

Positively regulated targets (13):
- TNF (tumor necrosis factor): Polycystic ovary syndrome, ceRNA(miR-19a), apoptosis process(+); PMID 34967266
- FBXW7 (F-box and WD repeat domain containing 7): Lung cancer, ceRNA(miR-544a), cell proliferation(-);cell invasion(-); PMID 29324317
- DDX5 (DEAD-box helicase 5): Hepatocellular carcinoma, ceRNA(miR-218-5p), cancer progression(-); Hepatocellular carcinoma, ceRNA(miR-218-5p), cell proliferation(+);cell invasion(+); PMID 32695943, 31994189
- STAT3 (signal transducer and activator of transcription 3): Hepatocellular carcinoma, interact with protein, cell proliferation(+);cell invasion(+);; PMID 34057017
- MTOR (mechanistic target of rapamycin kinase): Urinary bladder cancer, ceRNA(miR-7), cancer progression(+); PMID 33000269
- SNAI1 (snail family transcriptional repressor 1): Breast cancer, ceRNA(miR-125b), cell migration(+);cell invasion(+);epithelial to mesenchymal transition(+);chemoresistance(+); PMID 30621694
- KLF2 (KLF transcription factor 2): Gastric cancer, cell proliferation(+);apoptosis process(-); PMID 25728677
- ROCK1 (Rho associated coiled-coil containing protein kinase 1): Hepatocellular carcinoma, ceRNA(miR-214-5p), cell proliferation(+); Hepatocellular carcinoma, ceRNA(miR-214-5p), cell invasion(+);cell migration(+); PMID 32695943, 31900116
- FGF2 (fibroblast growth factor 2): Epithelial ovarian cancer, ceRNA(miR-335), cell proliferation(+);cell migration(+);cell invasion(+);apoptosis process(-);cancer progression(+); PMID 31545411
- ERBB2 (erb-b2 receptor tyrosine kinase 2): Cancer, ceRNA(miR-125b), apoptosis process(-); Cancer, ceRNA(miR-125b), chemoresistance(+); Breast cancer, ceRNA(miR-125b), cell migration(+);cell invasion(+);epithelial to mesenchymal transition(+);chemoresistance(+); PMID 32695943, 30621694
- EGFR (epidermal growth factor receptor): Breast cancer, ceRNA(miR-503-5p);DNA methylation, tumorigenesis(+);prognosis(-);tumor growth(+); PMID 33446634
- PTPN2 (protein tyrosine phosphatase non-receptor type 2): Hepatocellular carcinoma, interact with protein, cell proliferation(+);cell invasion(+);cell growth(+);apoptosis process(-);cell migration(+);; PMID 34057016
- TCF4 (transcription factor 4): Colorectal cancer, ceRNA(miR-137), cell proliferation(+);cell migration(+);cell stemness(+); PMID 31540772

Negatively regulated targets (8):
- TP53 (tumor protein p53): Hepatocellular carcinoma, transcriptional regulation, apoptosis process(+); Hepatocellular carcinoma, apoptosis process(+); PMID 32695943, 31233763
- EPCAM (epithelial cell adhesion molecule): Colorectal cancer, interact with protein, cell proliferation(-);cell metastasis(+); PMID 27009809
- ATF4 (activating transcription factor 4): Melanoma, chemoresistance(+);cell proliferation(+);cell invasion(+); PMID 33586907
- MIR107 (microRNA 107): Colorectal cancer, cell proliferation(+);apoptosis process(-); PMID 30521471
- MIR21 (microRNA 21): Non-small cell lung cancer, transcriptional regulation, cell migration(-);cell invasion(-); Non-small cell lung cancer, sponge, cell migration(+);cell invasion(+); PMID 32695943, 31500623
- MIR31 (microRNA 31): Colorectal cancer, sponge, cell growth(+);cell migration(+); PMID 32681722
- TRIP13 (thyroid hormone receptor interactor 13): Prostate cancer, cell proliferation(-);cell migration(-);cell invasion(-); PMID 30154672
- miR-7-5P: Colorectal cancer, sponge, cell proliferation(+);cell migration(+);cell invasion(+);cancer progression(+); PMID 30853664

Targets reported both ways (1):
- PDK1 (pyruvate dehydrogenase kinase 1): Gastric cancer, ceRNA(miR-375), tumorigenesis(-); Gastric cancer, ceRNA(miR-375), tumorigenesis(+); PMID 28744139, 32185664

Targets, other relation (4):
- KLF4 (KLF transcription factor 4): Cancer, ceRNA(miR-7), cancer progression(+); PMID 32695943
- CDKN2B (cyclin dependent kinase inhibitor 2B): Gastric cancer, transcriptional regulation, cell proliferation(+); PMID 32695943
- BRAF (B-Raf proto-oncogene, serine/threonine kinase): Non-small cell lung cancer, interact with protein, MAPK signaling pathway(+); PMID 32695943
- STAU1 (staufen double-stranded RNA binding protein 1): Gastric cancer, interact with protein, cancer progression(+); PMID 32695943
